Phenotype: increased or absent threshold for auditory brainstem response
Species: Mus musculus
Database: Mouse Genome Informatics, Mammalian Phenotype annotations of single-gene genotypes
Description: increase in the value at which one or more sound frequencies or broadband clicks first elicits a recordable response generated by electrical activity of neurons in the ascending auditory system, or complete lack of a recordable response at any frequency or broadband click
Identifier: MP:0011967
Parent terms: is a abnormal auditory brainstem response

Genes whose perturbation gives this phenotype (279):
- Acan: Acan<cmd>/Acan<cmd> PMID:1952601
- Actg1: Actg1<tm1.1Erv>/Actg1<tm1.1Erv> PMID:19497859
- Adgrv1: Adgrv1<tm1Pwh>/Adgrv1<tm1Pwh> PMID:16775142; Adgrv1<frings>/Adgrv1<frings> PMID:15820310; Adgrv1<rueda>/Adgrv1<rueda> PMID:17329413; 2 more
- Alg10: Alg10b<nse5>/Alg10b<nse5> PMID:24303013
- Alms1: Alms1<Gt(XH152)Byg>/Alms1<Gt(XH152)Byg> PMID:16000322
- Ap1g1: Ap1g1<fgt>/Ap1g1<fgt> PMID:27090238
- Ap3b2: Ap3b2<m2J>/Ap3b2<m2J>
- Ap3d1: Ap3d1<mh-4J>/Ap3d1<mh-4J>
- Apoe: Apoe<tm1Unc>/Apoe<tm1Unc> PMID:16051453
- Aqp4: Aqp4<tm1Ask>/Aqp4<tm1Ask> PMID:11406631
- Arsa: Arsa<tm1Gie>/Arsa<tm1Gie> PMID:8962139
- Arsb: Arsb<m1J>/Arsb<m1J>
- Asic3: Asic3<tm1Wsh>/Asic3<tm1Wsh> PMID:15051137
- Aspa: Aspa<deaf14>/Aspa<deaf14> PMID:24682784
- Atoh1: Atoh1<trhl>/Atoh1<trhl> PMID:24265785
- Atp2b2: Atp2b2<dfw>/Atp2b2<dfw> PMID:11124466; Atp2b2<dfw>/Atp2b2<+> PMID:11124466; Atp2b2<dfw-2J>/Atp2b2<dfw-2J> PMID:9325047; 15 more
- Atp6v0a4: Atp6v0a4<tm1.1Fekf>/Atp6v0a4<tm1.1Fekf> PMID:22872862
- Atp6v1b1: Atp6v1b1<vtx>/Atp6v1b1<vtx> PMID:28934385
- Atp8a2: Atp8a2<wl>/Atp8a2<wl> PMID:24413176
- Atp8b1 (ATPase, class I, type 8B, member 1): Atp8b1<tm1Nbf>/Atp8b1<tm1Nbf> PMID:19478059
- Baiap2l2: Baiap2l2<tm1b(EUCOMM)Hmgu>/Baiap2l2<tm1b(EUCOMM)Hmgu> PMID:33151556
- Barhl1: Barhl1<tm1Xia>/Barhl1<tm1Xia> PMID:12091321
- bdd: bdd/bdd
- Bmp4: Bmp4<tm1Blh>/Bmp4<+> PMID:17275231
- bona: bona/bona PMID:17329413
- bro: bro/bro PMID:17329413
- Cabp2: Cabp2<tm1b(KOMP)Mbp>/Cabp2<tm1b(KOMP)Mbp> PMID:28183797
- Cachd1: Cachd1<tow>/Cachd1<tow> PMID:34388681; Cachd1<em1Kjn>/Cachd1<em1Kjn> PMID:34388681
- Cacna1d: Cacna1d<tm1Hssh>/Cacna1d<tm1Hssh> PMID:11581302; Cacna1d<tm1Jst>/Cacna1d<tm1Jst> PMID:10929716; Cacna1d<tm1Hssh>/Cacna1d<+> PMID:15357422
- Cacng2: Cacng2<stg>/Cacng2<stg> PMID:15283975
- Casp3: Casp3<tm1Kin>/Casp3<tm1Kin> PMID:11374883; Casp3<tm1Flv>/Casp3<tm1Flv> PMID:11251216; Casp3<mldy>/Casp3<mldy>
- Cdc14a: Cdc14a<em1Jgao>/Cdc14a<em1Jgao> PMID:32679235; Cdc14a<tm1a(EUCOMM)Hmgu>/Cdc14a<tm1a(EUCOMM)Hmgu> PMID:29293958; Cdc14a<tm1a(EUCOMM)Hmgu>/Cdc14a<tm1b(EUCOMM)Hmgu> PMID:29293958; 2 more
- Cdh23: Cdh23<v-2J>/Cdh23<v-2J> PMID:11138008; Cdh23<sals>/Cdh23<sals> PMID:17329413; Cdh23<v-6J>/Cdh23<v-6J> PMID:11138008; 9 more
- Cdkn1b: Cdkn1b<tm1Mlf>/Cdkn1b<tm1Mlf> PMID:10079221
- Cdkn2d: Cdkn2d<tm1Maro>/Cdkn2d<tm1Maro> PMID:12717441
- Ceacam16: Ceacam16<tm1Wzm>/Ceacam16<tm1Wzm> PMID:22544735; Ceacam16<tm1(KOMP)Wtsi>/Ceacam16<tm1(KOMP)Wtsi> PMID:25080593
- Celsr1: Celsr1<ctb-2J>/Celsr1<ctb-2J>; Celsr1<ctb>/Celsr1<ctb>
- Cep78: Cep78<em2Gpt>/Cep78<em2Gpt> PMID:36206347
- Chd7 (chromodomain helicase DNA binding protein 7): Chd7<Ome>/Chd7<+> PMID:22539951; Chd7<Looper>/Chd7<+> PMID:24840056; Chd7<Trooper>/Chd7<+> PMID:29615807; 2 more
- Chrna9: Chrna9<tm1Elgo>/Chrna9<tm1Elgo> PMID:19166271; Chrna9<tm1Elgo>/Chrna9<+> PMID:19166271
- Cib2: Cib2<tm1.1Aela>/Cib2<tm1.1Aela> PMID:29084757; Cib2<em1Xuzg>/Cib2<em1Xuzg> PMID:29255404
- Cldn11: Cldn11<tm1Ral>/Cldn11<tm1Ral> PMID:15306639; Cldn11<tm1Sts>/Cldn11<tm1Sts> PMID:15456848
- Cldn12: Cldn12<tm1.1(KOMP)Vlcg>/Cldn12<tm1.1(KOMP)Vlcg> PMID:31511021
- Cldn14: Cldn14<tm1Tbf>/Cldn14<tm1Tbf> PMID:12913076
- Cldn9: Cldn9<nmf329>/Cldn9<nmf329> PMID:19696885
- Clec16a: Clec16a<curt>/Clec16a<curt>
- Clic5: Clic5<nmf318>/Clic5<nmf318>; Clic5<jbg>/Clic5<jbg> PMID:17021174
- Clrn1: Clrn1<tm1.1Kuna>/Clrn1<tm1.1Kuna> PMID:19414487; Clrn1<tm2.1Kuna>/Clrn1<tm2.1Kuna> PMID:22787034; Clrn1<tm1.2Ugpa>/Clrn1<tm1.2Ugpa> PMID:29985171
- Clrn2: Clrn2<mpc169H>/Clrn2<mpc169H> PMID:31448880; Clrn2<em1H>/Clrn2<mpc169H> PMID:31448880
- Cobl: Cobl<tm1.1Bqu>/Cobl<tm1.1Bqu> PMID:30157434
- Coch (cochlin): Coch<tm1Mrtn>/Coch<tm1Mrtn> PMID:18697796; Coch<tm1Mrtn>/Coch<+> PMID:21073934; Coch<tm1.1Stw>/Coch<tm1.1Stw> PMID:21073934
- Col11a2: Col11a2<tm1Mne>/Col11a2<tm1Mne> PMID:10581026
- Col4a3: Col4a3<tm1Jhm>/Col4a3<tm1Jhm> PMID:8947561; Col4a3<tm1Dec>/Col4a3<tm1Dec> PMID:9682811
- Col4a4: Col4a4<m1Btlr>/Col4a4<m1Btlr> PMID:21196518
- Col9a1: Col9a1<tm1Jae>/Col9a1<tm1Jae> PMID:15802199
- Coro1c: Coro1c<tm1d(KOMP)Wtsi>/Coro1c<tm1d(KOMP)Wtsi> PMID:31677819
- Cplx1: Cplx1<tm2Bros>/Cplx1<tm2Bros> PMID:19553439
- Cs: Cs<ahl4>/Cs<ahl4> PMID:18280008; Cs<ahl4>/Cs<ahl4> PMID:21803452
- Ctsd: Ctsd<m1J>/Ctsd<m1J>
- Cys1: Cys1<cpk>/Cys1<+> PMID:1952600
- Dfb: Dfb/Dfb<+>
- Dlx1: Dlx1<tm1Jlr>/Dlx1<tm1Jlr> PMID:16632068
- Dmd: Dmd<mdx>/Dmd<mdx> PMID:12148865
- Dnm1 (dynamin 1): Dnm1<Ftfl>/Dnm1<Ftfl> PMID:20700442
- Duox2: Duox2<thyd>/Duox2<thyd> PMID:17440044
- Ednra: Ednra<m1Mhda>/Ednra<+> PMID:27671791; Ednra<m1Mhda>/Ednra<m1Mhda> PMID:27671791
- Elmod1: Elmod1<rda-2J>/Elmod1<rda-2J> PMID:22558334
- Elmod3: Elmod3<em1Jili>/Elmod3<em1Jili> PMID:31628468
- Enpp1: Enpp1<asj>/Enpp1<asj> PMID:27959908
- Eps8l2: Eps8l2<tm1Wma>/Eps8l2<tm1Wma> PMID:23918390
- Epyc (epiphycan): Epyc<em1Yuna>/Epyc<em1Yuna> PMID:28864419
- Ercc1: Ercc1<tm1Jhjh>/Ercc1<tm2Jhjh> PMID:22257940
- Ercc6 (excision repair cross-complementing rodent repair deficiency, complementation group 6): Ercc6<tm1Gvh>/Ercc6<tm1Gvh> PMID:25762674
- Ercc8: Ercc8<tm1Jhjh>/Ercc8<tm1Jhjh> PMID:25762674
- Espn: Espn<je>/Espn<je> PMID:1636414; Espn<je>/Espn<+> PMID:1636414; Espn<je>/Espn<je> PMID:12209292
- Espnl (espin-like): Espnl<em1Pgg>/Espnl<em1Pgg> PMID:26926603; Espnl<em2Pgg>/Espnl<em2Pgg> PMID:26926603; Espnl<em1Pgg>/Espnl<em2Pgg> PMID:26926603
- Esrrg: Esrrg<tm1Sjda>/Esrrg<tm1Sjda> PMID:23540940
- Eya1: Eya1<bor>/Eya1<bor> PMID:10072433; Eya1<tm1Rilm>/Eya1<+> PMID:10471511; Eya1<bor>/Eya1<bor> PMID:14517553
- Eya2: Eya2<tm2Px>/Eya2<tm2Px> PMID:33715274
- Fas: Fas<lpr>/Fas<lpr> PMID:1416659; Fas<lpr>/Fas<lpr> PMID:2708160
- Fbxo2: Fbxo2<tm1Hlp>/Fbxo2<tm1Hlp> PMID:17494702
- Fgf20: Fgf20<tm1.1Dor>/Fgf20<tm1.1Dor> PMID:22235191
- Fgf3: Fgf3<tm1.1Sms>/Fgf3<tm1.1Sms> PMID:17855431
- Fgfr1: Fgfr1<Eask>/Fgfr1<+>
- Fgfr3: Fgfr3<tm1Dor>/Fgfr3<tm1Dor> PMID:8630492; Fgfr3<tm1Dor>/Fgfr3<tm1Dor> PMID:17117437; Fgfr3<tm1.1Aomw>/Fgfr3<+> PMID:18818193; 2 more
- Foxn1: Foxn1<nu-2J>/Foxn1<nu-2J>
- Fscn2: Fscn2<ahl8>/Fscn2<ahl8> PMID:20660251; Fscn2<em1Fhan>/Fscn2<em1Fhan> PMID:30082328
- Fzd4: Fzd4<tm1Nat>/Fzd4<tm1Nat> PMID:11425903
- Gabra5: Gabra5<tm1Twr>/Gabra5<tm1Twr> PMID:17021187
- Gabrb2: Gabrb2<tm1.1Twr>/Gabrb2<tm1.1Twr> PMID:17021187
- Gabrb3: Gabrb3<tm1Geh>/Gabrb3<tm1Geh> PMID:17021187
- Gas2: Gas2<tm1a(EUCOMM)Hmgu>/Gas2<tm1a(EUCOMM)Hmgu> PMID:33964205
- Gata3: Gata3<tm1Gsv>/Gata3<+> PMID:15207274
- Gfi1: Gfi1<tm3(Gfib1)Tmo>/Gfi1<tm3(Gfib1)Tmo> PMID:16397623
- Gipc3: Gipc3<ahl5-Black Swiss>/Gipc3<ahl5-Black Swiss> PMID:16426780
- Gjb6: Gjb6<tm1Kwi>/Gjb6<tm1Kwi> PMID:12490528; Gjb6<tm1.1Fama>/Gjb6<tm1.1Fama> PMID:20858605; Gjb6<tm1Kwi>/Gjb6<tm1Kwi> PMID:20858605; 1 more
- Gjc3 (gap junction protein, gamma 3): Gjc3<tm1Paul>/Gjc3<tm1Paul> PMID:16481432
- Golga1: Golga1<awag>/Golga1<awag>
- Gpsm2: Gpsm2<tm1.2Fuma>/Gpsm2<tm1.2Fuma> PMID:26662512; Gpsm2<tm1a(EUCOMM)Wtsi>/Gpsm2<tm1a(EUCOMM)Wtsi> PMID:27660326
- Gpx1: Gpx1<tm1Ysh>/Gpx1<tm1Ysh> PMID:11545230
- Grid1: Grid1<tm1Jnz>/Grid1<tm1Jnz> PMID:17438141; Grid1<tm1Jnz>/Grid1<+> PMID:17438141
- Grid2: Grid2<ho-18J>/Grid2<ho-18J>
- Grxcr1: Grxcr1<pi>/Grxcr1<pi> PMID:11276175; Grxcr1<pi-Tg(Eno2-Gabrb3)0370Brll>/Grxcr1<pi-Tg(Eno2-Gabrb3)0370Brll> PMID:15347914; Grxcr1<pi-2J>/Grxcr1<pi-2J>; 2 more
- Grxcr2: Grxcr2<tm1.1Dck>/Grxcr2<tm1.1Dck> PMID:30157177; Grxcr2<tm1Dck>/Grxcr2<tm1Dck> PMID:30157177
- Gy: Gy/Y PMID:15029877
- Hcn2: Hcn2<trls>/Hcn2<trls>
- hkp: hkp/hkp PMID:17329413
- hml: hml/hml PMID:21179397
- Hoxb2: Hoxb2<tm3.2Fmr>/Hoxb2<tm3.2Fmr> PMID:23408898
- Hpn: Hpn<tm1Qwu>/Hpn<tm1Qwu> PMID:17620368
- Hyal2: Hyal2<tm1.1Bfla>/Hyal2<tm1.1Bfla> PMID:28081210
- Ids: Ids<tm1Dkji>/Y PMID:22847837
- Idua: Idua<tm1Efn>/Idua<tm1Efn> PMID:17101178
- Ift56: Ift56<hop>/Ift56<hop> PMID:25340710
- Igf1: Igf1<tm1Arge>/Igf1<tm1Arge> PMID:16420467
- Il17rd: Il17rd<Gt(KST223)Byg>/Il17rd<Gt(KST223)Byg> PMID:17442811
- Ildr1: Ildr1<tm1(KOMP)Wtsi>/Ildr1<tm1(KOMP)Wtsi> PMID:25217574; Ildr1<Gt(D178D03)Wrst>/Ildr1<Gt(D178D03)Wrst> PMID:25217574; Ildr1<tm1.1Lwa>/Ildr1<tm1.1Lwa> PMID:25819842
- Irs1: Irs1<Sml>/Irs1<Sml> PMID:20032200
- Isl1: Isl1<Drsh>/Isl1<+> PMID:21936904
- kavh: kavh/kavh PMID:25834070
- Kcna10: Kcna10<tm1Lex>/Kcna10<tm1Lex> PMID:23528307
- Kcne1: Kcne1<pkr>/Kcne1<pkr> PMID:11003695
- Kcnj10 (potassium inwardly-rectifying channel, subfamily J, member 10): Kcnj10<tm1Lst>/Kcnj10<tm1Lst> PMID:11788352
- Kcnq1: Kcnq1<tm2Kpfe>/Kcnq1<tm2Kpfe> PMID:15498462; Kcnq1<tm1Apf>/Kcnq1<tm1Apf> PMID:15891643
- Kcnq4: Kcnq4<tm1.1Tjj>/Kcnq4<tm1.1Tjj> PMID:16437162; Kcnq4<tm1.2Tjj>/Kcnq4<tm1.2Tjj> PMID:16437162; Kcnq4<tm1.2Tjj>/Kcnq4<+> PMID:16437162
- Kif1a: Kif1a<lgdg>/Kif1a<lgdg>
- Kit: Kit<Wads>/Kit<Wads> PMID:15731517
- Klhl18: Klhl18<lowf>/Klhl18<lowf> PMID:34597341; Klhl18<tm1a(KOMP)Wtsi>/Klhl18<tm1a(KOMP)Wtsi> PMID:34597341
- Lama2: Lama2<dy>/Lama2<dy> PMID:12126936; Lama2<dy-8J>/Lama2<dy-8J>
- lamb: lamb/lamb PMID:17329413
- Lhfpl2: Lhfpl2<vgim>/Lhfpl2<vgim>
- Lhfpl5: Lhfpl5<hscy>/Lhfpl5<hscy> PMID:15905332; Lhfpl5<hscy-2J>/Lhfpl5<hscy-2J> PMID:17876667; Lhfpl5<tm1Kjn>/Lhfpl5<tm1Kjn> PMID:17876667
- Lmna: Lmna<Dhe>/Lmna<+> PMID:22819531
- Lmx1a: Lmx1a<dr-10J>/Lmx1a<dr-10J>; Lmx1a<bsd>/Lmx1a<bsd> PMID:23226461; Lmx1a<mtl>/Lmx1a<mtl> PMID:23226461; 1 more
- Loxhd1 (lipoxygenase homology domains 1): Loxhd1<sba>/Loxhd1<sba> PMID:17329413
- Lrig1: Lrig1<Gt(GST4169C6)Lex>/Lrig1<Gt(GST4169C6)Lex> PMID:24086156
- Lrp2: Lrp2<tm1Her>/Lrp2<tm1Her> PMID:17846082; Lrp2<tm1Her>/Lrp2<+> PMID:17846082
- Map3k1: Map3k1<goya>/Map3k1<goya> PMID:26542706; Map3k1<tm1Yxia>/Map3k1<tm1Yxia> PMID:26542706; Map3k1<goya>/Map3k1<tm1Yxia> PMID:26542706
- Marveld2 (MARVEL (membrane-associating) domain containing 2): Marveld2<tm1.1Sria>/Marveld2<tm1.1Sria> PMID:23979167; Marveld2<tm1Sats>/Marveld2<tm1Sats> PMID:26677943
- Mbp: Mbp<shi-J>/Mbp<shi-J>; Mbp<jve>/Mbp<jve> PMID:17329413
- Mcoln3: Mcoln3<Va>/Mcoln3<+> PMID:12209292; Mcoln3<Va-J>/? PMID:12209292; Mcoln3<Va-J>/Mcoln3<+> PMID:12209292
- Mctp1: Mctp1<dwnd>/Mctp1<dwnd> PMID:30217595
- Mettl5: Mettl5<em1Schne>/Mettl5<em1Schne> PMID:32217665
- mge: mge/mge PMID:17329413
- Mif: Mif<tm1Mky>/Mif<tm1Mky> PMID:25194790
- Mitf: Mitf<mi-bw>/Mitf<mi-bw> PMID:7852195
- Mmp14: Mmp14<sabe>/Mmp14<sabe>
- Mpv17: Mpv17/Mpv17
- Msrb3: Msrb3<tm1Hyk>/Msrb3<tm1Hyk> PMID:24191262
- Myh9: Myh9<Gt(Betageo-btk)1Dash>/Myh9<+> PMID:15555549; Myh9<tm1.1Mjk>/Myh9<+> PMID:21908426; Myh9<tm1.1Dash>/Myh9<+> PMID:23976996
- Myo15a: Myo15a<tm1.1Jebd>/Myo15a<tm1.1Jebd> PMID:26302205; Myo15a<sh2-J>/Myo15a<tm1.1Jebd> PMID:26302205
- Myo6: Myo6<twt>/Myo6<twt> PMID:17329413; Myo6<sv-4J>/Myo6<sv-4J>; Myo6<chl>/Myo6<chl> PMID:23485424; 3 more
- Myo7a: Myo7a<polka>/Myo7a<polka> PMID:17329413; Myo7a<sh1-8J>/Myo7a<sh1-8J> PMID:22381527; Myo7a<ewaso>/Myo7a<ewaso> PMID:23251483; 4 more
- Naglu: Naglu<tm1Efn>/Naglu<tm1Efn> PMID:17712420
- Ndp: Ndp<tm1Wbrg>/Y PMID:12040033
- Ngfr (nerve growth factor receptor (TNFR superfamily, member 16)): Ngfr<tm1Jae>/Ngfr<tm1Jae> PMID:16564506
- Nisch: Nisch<edsn>/Nisch<edsn> PMID:28806779; Nisch<edsn>/Nisch<V33A> PMID:28806779
- nmf110: nmf110/nmf110
- Nog: Nog<tm1Amc>/Nog<+> PMID:18096605
- Notch3: Notch3<hpbk>/Notch3<hpbk>
- Npr3: Npr3<lgj-3J>/Npr3<lgj-3J>
- Nptn: Nptn<Y219X>/Nptn<Y219X> PMID:26740663; Nptn<pitch>/Nptn<Y219X> PMID:26740663; Nptn<pitch>/Nptn<pitch> PMID:26740663
- Nr2f1: Nr2f1<tm1Mjts>/Nr2f1<+> PMID:31600777
- Ocm: Ocm<tm1.1Ddsi>/Ocm<tm1.1Ddsi> PMID:26843644
- Opa1: Opa1<tm1.1Geno>/Opa1<+> PMID:23250881
- Osbpl2: Osbpl2<em1Cya>/Osbpl2<em1Cya> PMID:35041619
- Otof: Otof<tm1Ugds>/Otof<tm1Ugds> PMID:17055430; Otof<pga>/Otof<pga> PMID:17329413; Otof<deaf5Jcs>/Otof<deaf5Jcs> PMID:17967520; 1 more
- Otog: Otog<tm1Prs>/Otog<tm1Prs> PMID:10655058; Otog<twt>/Otog<twt> PMID:11178734; Otog<twt-2J>/Otog<twt-2J>; 3 more
- P2rx2: P2rx2<em1Xzl>/P2rx2<+> PMID:33791800
- pado: pado/pado PMID:17329413
- Pax8: Pax8<tm1Pgr>/Pax8<tm1Pgr> PMID:14981357
- Pcdh15: Pcdh15<av-5J>/Pcdh15<av-5J> PMID:15811708; Pcdh15<av-3J>/Pcdh15<av-3J> PMID:11124469; Pcdh15<av-6J>/Pcdh15<av-6J> PMID:16887306; 5 more
- Pdzd7: Pdzd7<tm1a(EUCOMM)Wtsi>/Pdzd7<tm1a(EUCOMM)Wtsi> PMID:24334608
- pgo: pgo/pgo PMID:17329413
- Phex: Phex<Hyp-Duk>/Y PMID:15029877; Phex<Hyp-Duk>/Y PMID:18289812; Phex<Hyp>/Y PMID:15029877
- Pjvk: Pjvk<tm1Ugds>/Pjvk<tm1Ugds> PMID:16804542; Pjvk<sti>/Pjvk<sti> PMID:17329413
- Pls1: Pls1<tm1Fri>/Pls1<tm1Fri> PMID:25124451
- Pmp22: Pmp22<Tr-2J>/Pmp22<+>
- Polg (polymerase (DNA directed), gamma): Polg<tm1Prol>/Polg<tm1Prol> PMID:16020738
- Pou3f4: Pou3f4<tm1Cren>/Y PMID:15574296; Pou3f4<tm1Tno>/Y PMID:10464101; Pou3f4<tm1Tno>/Pou3f4<tm1Tno> PMID:10464101; 2 more
- Pou4f3: Pou4f3<tm1Rsd>/Pou4f3<tm1Rsd> PMID:8637595; Pou4f3<tm1Xia>/Pou4f3<tm1Xia> PMID:9256502; Pou4f3<ddl>/Pou4f3<ddl> PMID:15254021
- Ppip5k2: Ppip5k2<tm1a(EUCOMM)Wtsi>/Ppip5k2<tm1a(EUCOMM)Wtsi> PMID:29590114; Ppip5k2<tm1a(EUCOMM)Wtsi>/Ppip5k2<+> PMID:29590114
- Prkra: Prkra<tm1Gcs>/Prkra<tm1Gcs> PMID:16571658; Prkra<lear-3J>/Prkra<lear-3J>
- Psap: Psap<tm1Suz>/Psap<tm1Suz> PMID:17167097
- pvt: pvt/pvt
- qvyr: qvyr/qvyr
- rba: rba/rba PMID:17329413
- rda: rda/rda PMID:22558334
- Rdns: Rdns/Rdns<+> PMID:26234751
- Rdx: Rdx<tm1Sts>/Rdx<tm1Sts> PMID:15314067
- Rere: Rere<eyes3>/Rere<om> PMID:23451234
- Rest: Rest<tm1.2Bban>/Rest<+> PMID:29961578
- Rgn: Rgn<tm1Aish>/Y PMID:19733551
- Rgsc1015: Rgsc1015/Rgsc1015<+>
- Rgsc114: Rgsc114/Rgsc114<+>
- Rgsc469: Rgsc469/Rgsc469<+>
- Rgsc524: Rgsc524/Rgsc524<+>
- Rgsc558: Rgsc558/Rgsc558<+>
- Ror1: Ror1<tm1Ymi>/Ror1<tm1Ymi> PMID:27162350
- Rpl38 (ribosomal protein L38): Rpl38<Ts>/Rpl38<+> PMID:21062742
- S1pr2: S1pr2<tm1Rlp>/S1pr2<tm1Rlp> PMID:17284444; S1pr2<tm1Ajml>/S1pr2<tm1Ajml> PMID:16945494; S1pr2<stdf>/S1pr2<stdf> PMID:27383011
- Sall1: Sall1<tm1Mrau>/Sall1<+> PMID:12915476
- salr: salr/salr PMID:17329413
- sbse: sbse/sbse
- Scn8a: Scn8a<med-jo2J>/Scn8a<med-jo2J>; Scn8a<Clth>/Scn8a<Clth> PMID:19737145; Scn8a<Clth>/Scn8a<+> PMID:19737145; 2 more
- Scube3: Scube3<m1Mhda>/Scube3<m1Mhda> PMID:27815347
- Serac1: Serac1<em1Bcgen>/Serac1<em1Bcgen> PMID:35235340
- Sh3pxd2b: Sh3pxd2b<nee>/Sh3pxd2b<nee> PMID:19669234
- Six1: Six1<tm1Mair>/Six1<+> PMID:12874121
- Slc12a2: Slc12a2<sy-ns>/Slc12a2<sy-ns> PMID:9799839; Slc12a2<tm2Bhk>/Slc12a2<tm2Bhk> PMID:18833191
- Slc12a7: Slc12a7<tm1Tjj>/Slc12a7<tm1Tjj> PMID:11976689
- Slc17a8: Slc17a8<tm1Edw>/Slc17a8<tm1Edw> PMID:18215623; Slc17a8<tm1Selm>/Slc17a8<tm1Selm> PMID:18674745
- Slc19a2: Slc19a2<tm1Ejn>/Slc19a2<tm1Ejn> PMID:16642288
- Slc1a3: Slc1a3<tm1Kta>/Slc1a3<tm1Kta> PMID:11102482
- Slc25a13: Slc25a13<hspn>/Slc25a13<hspn> PMID:29301908
- Slc26a4: Slc26a4<tm1Egr>/Slc26a4<tm1Egr> PMID:11152663; Slc26a4<tm1Egr>/Slc26a4<tm1Egr> PMID:17299139; Slc26a4<pdsm>/Slc26a4<pdsm>; 3 more
- Slc26a5: Slc26a5<tm1Jnz>/Slc26a5<tm1Jnz> PMID:12239568; Slc26a5<tm1Jnz>/Slc26a5<+> PMID:12239568; Slc26a5<tm4.1(cre/ERT2)Jnz>/Slc26a5<tm4.1(cre/ERT2)Jnz> PMID:21954035
- Slc44a2: Slc44a2<tm1.2Tec>/Slc44a2<tm1.2Tec> PMID:26463873; Slc44a2<tm1.2Tec>/Slc44a2<+> PMID:26463873
- Slc4a7: Slc4a7<tm1Krtz>/Slc4a7<tm1Krtz> PMID:12808454
- Slc7a14: Slc7a14<em1Jqu>/Slc7a14<em1Jqu> PMID:35394837; Slc7a14<em1Jin>/Slc7a14<em1Jin> PMID:35394837
- Slc7a8: Slc7a8<tm1Geno>/Slc7a8<tm1Geno> PMID:29355479
- Slitrk6: Slitrk6<tm1.1Jaru>/Slitrk6<tm1.1Jaru> PMID:21298075
- Smpx (small muscle protein, X-linked): Smpx<em1Jgao>/Y PMID:34722533; Smpx<em2Jgao>/Y PMID:34722533; Smpx<em1Jgao>/Smpx<em1Jgao> PMID:34722533; 3 more
- snol: snol/snol
- Sobp: Sobp<jc>/Sobp<jc> PMID:16962269; Sobp<jc-2J>/Sobp<jc-2J> PMID:16962269
- Sod1: Sod1<tm1Leb>/Sod1<tm1Leb> PMID:16055286; Sod1<tm1Cep>/Sod1<tm1Cep> PMID:10436316; Sod1<tm1Cep>/Sod1<+> PMID:10464373
- Spry2: Spry2<tm1.1Mrt>/Spry2<tm1.1Mrt> PMID:15809037
- Sptbn4 (spectrin beta, non-erythrocytic 4): Sptbn4<qv-lnd2J>/Sptbn4<qv-lnd2J> PMID:11528393; Sptbn4<qv-4J>/Sptbn4<qv-4J> PMID:11528393; Sptbn4<qv-10J>/Sptbn4<qv-10J>; 1 more
- Srrm4: Srrm4<bv>/Srrm4<bv> PMID:16730938
- Sun1: Sun1<tm1Mhan>/Sun1<tm1Mhan> PMID:23348741
- Syne4: Syne4<tm1Kare>/Syne4<tm1Kare> PMID:23348741
- Synj2: Synj2<mozart>/Synj2<mozart> PMID:21423608
- Tbl1xr1: Tbl1xr1<em2H>/Tbl1xr1<em2H> PMID:35416977
- Tbx1: Tbx1<nmf219>/Tbx1<nmf219> PMID:31550482; Tbx1<tm1Bem>/Tbx1<+> PMID:15190012
- Tecta (tectorin alpha): Tecta<tm1.1Ogha>/Tecta<tm1.1Ogha> PMID:20142329; Tecta<tm1.1Ogha>/Tecta<+> PMID:20142329; Tecta<tm3.1Gpr>/Tecta<+> PMID:24363064; 2 more
- Tgif1: Tgif1<tm1.1Caw>/Tgif1<+> PMID:23459932; Tgif1<tm1.1Caw>/Tgif1<tm1.1Caw> PMID:23459932
- Thrb: Thrb<tm1Df>/Thrb<tm1Df> PMID:8673137; Thrb<tm3Few>/Thrb<tm3Few> PMID:12925699; Thrb<tm4Few>/Thrb<tm4Few> PMID:12925699; 4 more
- Tmc1 (transmembrane channel-like gene family 1): Tmc1<tm1.1Ajg>/Tmc1<tm1.1Ajg> PMID:22105175
- Tmem43: Tmem43<em1Cby>/Tmem43<+> PMID:34050020
- Tmem63b: Tmem63b<em1Yss>/Tmem63b<em1Yss> PMID:32375046
- tmgc36: tmgc36/tmgc36
- tmgc37: tmgc37/tmgc37
- tmgc38: tmgc38/tmgc38
- tmgc42: tmgc42/tmgc42
- tmgc44: tmgc44/tmgc44
- tmgc46: tmgc46/tmgc46
- tmgc47: tmgc47/tmgc47
- tmgc52: tmgc52/tmgc52
- tmgc53: tmgc53/tmgc53
- tmgc54: tmgc54/tmgc54
- tmgc59: tmgc59/tmgc59
- tmgc60: tmgc60/tmgc60
- tmgc63: tmgc63/tmgc63
- tmgc64: tmgc64/tmgc64
- tmgc65: tmgc65/tmgc65 PMID:16949226
- tmgc66: tmgc66/tmgc66 PMID:16949226
- Tmprss3: Tmprss3<m1Ingm>/Tmprss3<m1Ingm> PMID:21454591
- Tmtc4: Tmtc4<tm1(KOMP)Vlcg>/Tmtc4<tm1(KOMP)Vlcg> PMID:30188326
- Tnfrsf11b: Tnfrsf11b<tm1Khs>/Tnfrsf11b<tm1Khs> PMID:16564235; Tnfrsf11b<tm1Khs>/Tnfrsf11b<tm1Khs> PMID:16467704
- Tomt: Tomt<m1Btlr>/Tomt<m1Btlr> PMID:18794526
- Tpo: Tpo<tee>/Tpo<tee> PMID:24297261; Tpo<tee-2J>/Tpo<tee-2J> PMID:24297261
- Tprn: Tprn<em1Pghu>/Tprn<em1Pghu> PMID:27693694
- Triobp: Triobp<tm1Tbf>/Triobp<tm1Tbf> PMID:20510926
- Trpv4: Trpv4<tm1Msz>/Trpv4<tm1Msz> PMID:15925108
- Tshr: Tshr<hyt>/Tshr<hyt> PMID:10575115; Tshr<hyt-3J>/Tshr<hyt-3J>; Tshr<hyt-2J>/Tshr<hyt-2J>
- Tub: Tub<tub>/Tub<tub> PMID:7479945
- Ucn: Ucn<tm1Klee>/Ucn<tm1Klee> PMID:12091910
- Ush1c: Ush1c<dfcr-2J>/Ush1c<dfcr-2J> PMID:14519688; Ush1c<dfcr>/Ush1c<dfcr> PMID:14519688; Ush1c<tm1.1Mull>/Ush1c<tm1.1Mull> PMID:19447093; 4 more
- Ush1g: Ush1g<js-seal>/Ush1g<js-seal> PMID:1927362; Ush1g<js>/Ush1g<js> PMID:1442008; Ush1g<tm1.2Ugds>/Ush1g<tm1.2Ugds> PMID:21436032; 1 more
- Usp53: Usp53<mbo>/Usp53<mbo> PMID:17329413; Usp53<mbo>/Usp53<mbo> PMID:26609154
- Varc: Varc/Varc<+>
- Vps13a: chac/chac PMID:17329413
- Wbp2: Wbp2<tm2a(EUCOMM)Wtsi>/Wbp2<tm2a(EUCOMM)Wtsi> PMID:26881968
- Wdr45: Wdr45<em1Wrst>/Wdr45<em1Wrst> PMID:34043061; Wdr45<em1Wrst>/Y PMID:34043061; Wdr45<em1Wrst>/Wdr45<+> PMID:34043061
- Wfs1: Wfs1<tm1.1Bedel>/Wfs1<tm1.1Bedel> PMID:37386014; Wfs1<tm1Koks>/Wfs1<tm1Koks> PMID:37386014
- Whll: Whll/Whll<+>
- Whrn: Whrn<wi>/Whrn<wi> PMID:27117407; Whrn<tm1a(EUCOMM)Wtsi>/Whrn<tm1a(EUCOMM)Wtsi> PMID:27117407; Whrn<tm1b(EUCOMM)Wtsi>/Whrn<tm1b(EUCOMM)Wtsi> PMID:27117407
- Zeb1: Zeb1<Tw>/Zeb1<+> PMID:21980308
- Zfp24: Zfp24<hmcns-2J>/Zfp24<hmcns-2J>
